# pycnodysostosis

Organism: Homo sapiens
Source: Alliance of Genome Resources disease annotations
Evidence codes: IAGP association of genotype and phenotype; IEP expression pattern

An osteochondrodysplasia that has material basis in a mutation in the CTSK gene which results in dwarfism, brittle bones, osteopetrosis, shortening of the distal phalanges.

Associated genes (2):
- IGF1 (insulin like growth factor 1): marker, IEP PMID:11474477
- CTSK (cathepsin K): implicated, IAGP

Identifier: DOID:0080038
Synonyms: CTSK-RELATED DISORDERS; PKND; PYCD; pycnodysostoses; pyknodysostoses; pyknodysostosis
Parent terms: is a autosomal recessive disease; is a osteochondrodysplasia; is a lysosomal storage disease
